Phenotype: chemical compound accumulation: increased (iron(2+))
Species: Candida albicans SC5314
Database: Candida Genome Database phenotype annotations
Parent terms: is a chemical compound accumulation: increased

Genes whose perturbation gives this phenotype (1):
- CFL1 (Cfl1p): null, homozygous diploid, classical genetics PMID:24631590
